Organism: Homo sapiens
Source: Harmonizome dataset GO Biological Process Annotations 2025
Set type: biological process
Association: gene-biological process associations from curated gene annotations
Measurement: association by literature curation

Genes (19):
DNAJC15, DNAJC19, DNLZ, GRPEL1, GRPEL2, PAM16, ROMO1, TIMM17A, TIMM17B, TIMM21, TIMM23, TIMM23B, TIMM44, TIMM50, TOMM20, TOMM20L, TOMM40, TOMM40L, TOMM70

Gene set: protein import into mitochondrial matrix
The import of proteins across the outer and inner mitochondrial membranes into the matrix. Unfolded proteins enter the mitochondrial matrix with a chaperone protein; the information required to target the precursor protein from the cytosol to the mitochondrial matrix is contained within its N-terminal matrix-targeting sequence. Translocation of precursors to the matrix occurs at the rare sites where the outer and inner membranes are close together. (Gene Ontology, GO_0030150)
Link: http://amigo.geneontology.org/amigo/term/GO:0030150
